19207613-table1
Homo sapiens, Enrichr library GeneSigDB

Study: PMID:19207613
Set type: gene signatures transcribed from tables of published papers
Resource: https://pubmed.ncbi.nlm.nih.gov/22110038/

Genes (23):
- AC005971.1
- ADGRB2 (adhesion G protein-coupled receptor B2)
- AP2M1 (adaptor related protein complex 2 subunit mu 1)
- BRCA2 (BRCA2 DNA repair associated)
- CACNA2D1 (calcium voltage-gated channel auxiliary subunit alpha2delta 1)
- CRIPTO (cripto, EGF-CFC family member)
- DOCK7 (dedicator of cytokinesis 7)
- EPAS1 (endothelial PAS domain protein 1)
- FGF3 (fibroblast growth factor 3)
- GADD45A (growth arrest and DNA damage inducible alpha)
- GBX2 (gastrulation brain homeobox 2)
- GNA13 (G protein subunit alpha 13)
- HSD17B3 (hydroxysteroid 17-beta dehydrogenase 3)
- INPP4A (inositol polyphosphate-4-phosphatase type I A)
- NCOA2 (nuclear receptor coactivator 2)
- NRP1 (neuropilin 1)
- PRKAA1 (protein kinase AMP-activated catalytic subunit alpha 1)
- PTPN11 (protein tyrosine phosphatase non-receptor type 11)
- SLC26A2 (solute carrier family 26 member 2)
- STC2 (stanniocalcin 2)
- USP6 (ubiquitin specific peptidase 6)
- WDR19 (WD repeat domain 19)
- ZCCHC3 (zinc finger CCHC-type containing 3)
